microRNA set: bHLH transcription factor binding (GO:0043425)
Species: Rattus norvegicus
Database: miEAA, GO Annotations indirect mature

microRNAs (13):
rno-miR-101a-3p, rno-miR-138-5p, rno-miR-140-5p, rno-miR-199a-5p, rno-miR-200a-3p, rno-miR-203a-3p, rno-miR-31a-5p, rno-miR-34a-5p, rno-miR-503-5p, rno-miR-7a-5p, rno-miR-7b, rno-miR-93-5p, rno-miR-9a-5p
